Organism: Rattus norvegicus
Source: Rat Genome Database disease ontology annotations
Evidence codes: IMP mutant phenotype; ISO sequence orthology

Genes annotated directly (3):
- Ccr2 (C-C motif chemokine receptor 2): ISO PMID:17284325
- Il27 (interleukin 27): exacerbates, ISO PMID:32307922
- Cd4 (Cd4 molecule): treatment, IMP PMID:1828009

Further genes annotated to more specific terms (3):
Afg3l2, Gstm1, Slc26a3

Disease: sialadenitis
A salivary gland disease that is characterized as an infection of the salivary glands.
Identifier: DOID:10303
Synonyms: chronic sialadenitides; Chronic Sialadenitis; irradiation-induced sialadenitides; Irradiation Induced Sialadenitis; Salivary Gland Adenitides; Salivary Gland Adenitis
Parent terms: is a salivary gland disease
Child terms with annotated genes: parotitis (3)
